cyclic-nucleotide-mediated signaling (GO:0019935)
Danio rerio, FishEnrichr library GO Biological Process 2018

Set type: genes annotated to a Gene Ontology biological process

Genes (17):
si:ch211-132f19, prkar1ab, prkar2ab, adcy3a, adgrg6, adcy5, adcy1b, gucy1b1, prkar2aa, adcy8, gucy1b2, adcy1a, prkar1aa, si:dkey-206f10, adcy6b, adcy6a, prkar1b
